# mmu-miR-3088-5p

Organism: Mus musculus
Source: DIANA-TarBase v9

Targets supported by HITS-CLIP (2):
Rdh12 Zfp770
